Organism: Homo sapiens
Source: DisGeNET, all sources
Class: Neoplastic Process

Score below 0.1, mostly text-mined (13):
TNFRSF8, PDCD1, ARR3, CASR, CXADR, JAK2, PRKAR1A, PTPN1, SPG7, NR1I3, TRIM13, SMUG1, CXADRP1

Disease: Refractory Hodgkin Lymphoma
UMLS: C0855082
